Cytosine methylation
Homo sapiens, Harmonizome dataset WikiPathways Pathways 2024

Link: https://www.wikipathways.org/pathways/WP3585.html
Set type: pathway
Association: protein-pathway associations from curated pathways
Measurement: association by literature curation

Genes (8):
DNMT1, IDH1, IDH2, MBD3, MECP2, TDG, TET1, TET2
